Organism: Rattus norvegicus
Source: miRDB v6.0
Method: targets predicted by MirTarget, scored from 50 to 100; a score above 80 is most likely real

Predicted targets, score 80 to 90 (74):
- Jrkl (JRK-like)
- Capn7 (calpain 7)
- Asz1 (ankyrin repeat, SAM and basic leucine zipper domain containing 1)
- Acot7 (acyl-CoA thioesterase 7)
- Tgfbr1 (transforming growth factor, beta receptor 1)
- Rbbp5 (RB binding protein 5, histone lysine methyltransferase complex subunit)
- Retreg1 (reticulophagy regulator 1)
- Gpr19 (G protein-coupled receptor 19)
- Stk4 (serine/threonine kinase 4)
- Zc3h7b (zinc finger CCCH-type containing 7B)
- Tprg1l (tumor protein p63 regulated 1-like)
- Otud7b (OTU deubiquitinase 7B)
- Cops2 (COP9 signalosome subunit 2)
- Ap3m1 (adaptor related protein complex 3 subunit mu 1)
- Fgl2 (fibrinogen-like 2)
- Cdh2 (cadherin 2)
- Pou3f2 (POU class 3 homeobox 2)
- Ift57 (intraflagellar transport 57)
- Csnk1g3 (casein kinase 1, gamma 3)
- Zfyve16 (zinc finger FYVE-type containing 16)
- Tnpo1 (transportin 1)
- Mpeg1 (macrophage expressed 1)
- Ripk1 (receptor interacting serine/threonine kinase 1)
- Ugt8 (UDP glycosyltransferase 8)
- Myh10 (myosin heavy chain 10)
- Sema4a (semaphorin 4A)
- Ehbp1 (EH domain binding protein 1)
- Naa20 (N(alpha)-acetyltransferase 20, NatB catalytic subunit)
- Rsbn1 (round spermatid basic protein 1)
- Nsmce3 (NSE3 component of SMC5/6 complex)
- Tcea1 (transcription elongation factor A1)
- Herpud1 (homocysteine inducible ER protein with ubiquitin like domain 1)
- Cbfa2t3 (CBFA2/RUNX1 partner transcriptional co-repressor 3)
- Pbx3 (PBX homeobox 3)
- Msantd4 (Myb/SANT DNA binding domain containing 4 with coiled-coils)
- Cetn3 (centrin 3)
- Fbxl3 (F-box and leucine-rich repeat protein 3)
- Clasp2 (cytoplasmic linker associated protein 2)
- Sec16a (SEC16 homolog A, endoplasmic reticulum export factor)
- Qsox2 (quiescin sulfhydryl oxidase 2)
- Adcy3 (adenylate cyclase 3)
- Fign (fidgetin, microtubule severing factor)
- Fbxo33 (F-box protein 33)
- Zfhx4 (zinc finger homeobox 4)
- Csde1 (cold shock domain containing E1)
- Ankib1 (ankyrin repeat and IBR domain containing 1)
- Sfmbt1 (Scm-like with four mbt domains 1)
- Myrf (myelin regulatory factor)
- Rbpj (recombination signal binding protein for immunoglobulin kappa J region)
- Rai2 (retinoic acid induced 2)
- Caap1 (caspase activity and apoptosis inhibitor 1)
- Yaf2 (YY1 associated factor 2)
- Ift70a1 (intraflagellar transport 70A1)
- E2f1 (E2F transcription factor 1)
- Dnajc12 (DnaJ heat shock protein family (Hsp40) member C12)
- Dcun1d4 (defective in cullin neddylation 1 domain containing 4)
- Gclc (glutamate-cysteine ligase, catalytic subunit)
- Vta1 (vesicle trafficking 1)
- Etnk1 (ethanolamine kinase 1)
- Bhlhe22 (basic helix-loop-helix family, member e22)
- Prl8a4 (prolactin family 8, subfamily A, member 4)
- Aif1l (allograft inflammatory factor 1-like)
- Lats1 (large tumor suppressor kinase 1)
- Nxt2 (nuclear transport factor 2-like export factor 2)
- Ythdf1 (YTH N6-methyladenosine RNA binding protein F1)
- Purb (purine rich element binding protein B)
- Hic2 (HIC ZBTB transcriptional repressor 2)
- Plk1 (polo-like kinase 1)
- Gpr180 (G protein-coupled receptor 180)
- Smarce1 (SWI/SNF related BAF chromatin remodeling complex subunit E1)
- Acsl4 (acyl-CoA synthetase long-chain family member 4)
- Ermn (ermin)
- Xcr1 (X-C motif chemokine receptor 1)
- Sav1 (salvador family WW domain containing protein 1)

Predicted targets, score 90 to 100 (40):
Mblac2, Agfg1, Gpbp1, Usp46, Tsc22d4, Lrrc4, Actl6a, Zfp292, Cemip2, Kcnab1, Slc15a2, Ocln, Cfap276, Atp11a, Ect2, Cert1, Itgb1, Trdmt1, Naa15, Hspa4, Mindy3, Gen1, Peli2, Pdzd8, Zhx1,
Plekha5, Larp4b, Pcmtd1, Foxc1, Plcg1, Adipor1, Slc38a2, Spopl, C8h11orf87, Stc1, Blcap, Rreb1, Cxxc4, Cpa3, Dvl2

Transcript models since retired from RefSeq, score 80 or more (1):
NM_001109374

microRNA: rno-miR-9a-3p
